Organism: Homo sapiens
Source: Harmonizome dataset TargetScan Predicted Conserved microRNA Targets
Set type: microRNA
Association: target gene-microRNA associations predicted using conserved miRNA seed sequences
Measurement: association by computational motif search

Genes (124):
MLLT3, ABTB2, SLC26A4, CLDN10, ARID5B, SNX3, ZNF668, SUB1, RIMKLA, KYAT3, DDAH1, NRN1, ZNF706, GGNBP2, PRKCQ, ECM1, SORCS1, COG3, KAT2B, NIT1, CTTNBP2NL, CCDC88C, NSD1, MYO5A, GAREM1,
AP1G1, ARFGEF3, NFKBIZ, CYBRD1, SLAMF1, RAB10, TSTD2, FIGN, GTF3C2, PLXNA2, DEFB132, GXYLT1, ZFYVE16, GCNT1, PAK4, CBX5, SCNN1G, VGLL3, P4HA1, MMGT1, ANKRD13C, EPHA3, IGSF5, VEGFA, JMY,
AEBP2, IDH1, COL15A1, CHD7, FOXN3, OCLN, RIMS1, DUSP2, FAM216B, CCNG1, EFEMP1, SRSF12, LRRC58, DUSP4, SHISA9, STK24, OLA1, SLC1A5, NBEA, BAZ2A, ENTPD1, GOLGA1, ATRN, FAM219A, ELAVL1,
BRPF1, G6PC3, GRHL2, MR1, PLAG1, GLIS3, SCARB1, GALNT7, ATP2B2, BTG2, CALM3, DAG1, SMAD5, SHB, LRRC10B, PIANP, CACNA1B, EEF2K, ETS1, PMEPA1, CBL, CAMK2A, SLAIN2, CANX, RAB22A,
MARK2, TFDP2, OLFML2A, HIC2, SMURF1, ALDOA, ONECUT2, NPAS3, KITLG, CAPN6, BNC2, PTPRB, ZC3H12B, TTBK1, QKI, BTBD7, RC3H1, AMER1, HIPK2, AGO1, SLC12A6, MLLT1, USP46, PIK3R3

Gene set: hsa-miR-3659
Link: http://www.targetscan.org/cgi-bin/targetscan/vert_70/targetscan.cgi?mirg=hsa-miR-3659
